Compound: midodrine
Species: Homo sapiens
Database: DSigDB
Evidence: approved drug, ChEMBL activity

Targets (5):
- CYP2C19 (cytochrome P450 family 2 subfamily C member 19)
- CYP2C9 (cytochrome P450 family 2 subfamily C member 9)
- CYP1A2 (cytochrome P450 family 1 subfamily A member 2)
- CYP2D6 (cytochrome P450 family 2 subfamily D member 6 (gene/pseudogene))
- CYP3A4 (cytochrome P450 family 3 subfamily A member 4)
